Organism: Homo sapiens
Source: miEAA, GO Annotations indirect mature

microRNAs (113):
- hsa-let-7b-5p
- hsa-miR-106b-5p
- hsa-miR-10a-5p
- hsa-miR-1203
- hsa-miR-1252-3p
- hsa-miR-125a-3p
- hsa-miR-1299
- hsa-miR-1343-5p
- hsa-miR-136-5p
- hsa-miR-142-3p
- hsa-miR-155-5p
- hsa-miR-15b-5p
- hsa-miR-17-5p
- hsa-miR-1827
- hsa-miR-188-3p
- hsa-miR-18a-3p
- hsa-miR-18a-5p
- hsa-miR-18b-5p
- hsa-miR-199a-3p
- hsa-miR-199b-3p
- hsa-miR-203a-3p
- hsa-miR-203b-3p
- hsa-miR-205-5p
- hsa-miR-20a-5p
- hsa-miR-20b-5p
- hsa-miR-212-5p
- hsa-miR-218-5p
- hsa-miR-219b-3p
- hsa-miR-219b-5p
- hsa-miR-24-3p
- hsa-miR-25-5p
- hsa-miR-27a-3p
- hsa-miR-302f
- hsa-miR-3129-5p
- hsa-miR-3140-5p
- hsa-miR-3150a-3p
- hsa-miR-3153
- hsa-miR-3175
- hsa-miR-320a-3p
- hsa-miR-320b
- hsa-miR-324-3p
- hsa-miR-331-3p
- hsa-miR-342-3p
- hsa-miR-3613-3p
- hsa-miR-3622b-5p
- hsa-miR-3659
- hsa-miR-3664-3p
- hsa-miR-3665
- hsa-miR-3689d
- hsa-miR-375-3p
- hsa-miR-376a-3p
- hsa-miR-376b-3p
- hsa-miR-377-5p
- hsa-miR-3978
- hsa-miR-425-3p
- hsa-miR-4274
- hsa-miR-4280
- hsa-miR-432-3p
- hsa-miR-432-5p
- hsa-miR-4433a-3p
- hsa-miR-449b-3p
- hsa-miR-4519
- hsa-miR-4540
- hsa-miR-4642
- hsa-miR-4649-3p
- hsa-miR-4658
- hsa-miR-4667-5p
- hsa-miR-4668-5p
- hsa-miR-4669
- hsa-miR-4700-5p
- hsa-miR-4722-5p
- hsa-miR-4731-5p
- hsa-miR-4735-3p
- hsa-miR-4768-3p
- hsa-miR-4782-5p
- hsa-miR-4793-5p
- hsa-miR-493-3p
- hsa-miR-499a-3p
- hsa-miR-499b-3p
- hsa-miR-516b-5p
- hsa-miR-5196-3p
- hsa-miR-519d-3p
- hsa-miR-532-3p
- hsa-miR-5589-5p
- hsa-miR-5680
- hsa-miR-5706
- hsa-miR-574-5p
- hsa-miR-590-3p
- hsa-miR-6073
- hsa-miR-6128
- hsa-miR-615-3p
- hsa-miR-658
- hsa-miR-6733-5p
- hsa-miR-6739-5p
- hsa-miR-6755-5p
- hsa-miR-6763-5p
- hsa-miR-6771-5p
- hsa-miR-6786-3p
- hsa-miR-6790-5p
- hsa-miR-6804-5p
- hsa-miR-6808-5p
- hsa-miR-6825-5p
- hsa-miR-6838-3p
- hsa-miR-6847-3p
- hsa-miR-6851-5p
- hsa-miR-6893-5p
- hsa-miR-7158-3p
- hsa-miR-8089
- hsa-miR-875-3p
- hsa-miR-888-3p
- hsa-miR-93-5p
- hsa-miR-939-5p
- hsa-miR-940

microRNA set: D1 dopamine receptor binding (GO:0031748)
